# mantle zone of r5Co

Organism: Mus musculus
Source: Enrichr library Allen Brain Atlas
Set type: genes expressed above or below the brain average in a brain structure
Resource: http://www.brain-map.org/

Up-regulated or higher (301):
Col9a3, Ndst2, Dnase1l3, Alpl, Adam29, Lif, Adgra3, Ms4a3, Tbc1d9, Ubxn10, Mettl4, Slc24a5, Acot12, TTC30A, Gpr119, Heca, Anxa9, Lvrn, Rbl1, Vcam1, Nid2, Osbpl1a, Mcoln3, C7ORF62, Creb5,
ZNF595, Tmem95, Gdf5, Or2t1, Lypd3, Fzd4, Nkg7, Agmo, TAS2R10, Dnajb9, Adcy10, Rtel1, Mmut, Mthfd1l, Fam180a, Sspo, Rps27l, Cd74, Gprc5c, Nxnl2, Stil, Cysltr1, Cnot2, Pdk4, Slc22a14,
Elf2, Ooep, C9ORF9, Or52d1, Cfap65, Hpdl, Abcb7, Mageb1, Tlx1, Folr1, Dnajc19, Atad2b, Tmem72, C1ORF228, Slc4a5, Spag6, Ccdc54, Prps1l1, CST9L, Ace, Cdh17, Prr15, Tmem237, Unc13d, Taf4b,
Col8a2, Synrg, Or6k2, Spast, Igf2bp2, Ldaf1, Il21, Pate2, Stk3, C2ORF73, ZNF267, Nrm, Lrp10, RNASET2, Xkr8, Nemp1, Mgmt, Plscr4, Fap, Serpini2, Scnn1b, Ckap2, Zan, Fkbp7, Cideb,
Ankar, TP53BP2, Pcolce, Zfp580, Or51s1, Nell1, C8b, Col4a4, Ccr5, Grtp1, Ddx3y, Gng5, Tek, Msx1, OR11L1, Lrp5, Agbl3, Emp1, Notch2, Ccno, Phldb2, Scarf1, Scamp4, Gldn, Armc2,
Fbn1, Marchf3, Lyz1, Tssk3, Ccr9, Ephx1, P2rx7, Dtna, Fmo5, Nbr1, Adgrg4, Dnajc5g, Eif2a, C8ORF82, Gnpnat1, Nyx, Rinl, Mapk1ip1l, Irf1, Siglec1, Prdm9, Colec12, Tax1bp3, Agpat2, C17ORF97,
Grin3b, Cab39l, Zfp488, Kdelr2, Hoxd8, Aga, Dcaf4, Steap1, Nedd1, Ankrd60, Ifitm3, Arsi, Cp, Prss33, Slc16a9, Elmo3, DAZ2, Etv2, Gja8, Acaa2, Mitd1, Arpc1b, Fkbp14, Rhcg, Nrtn,
S1pr4, Zcchc4, Eng, Dpy19l4, Tgm5, Ccdc157, C2ORF40, C3ar1, Clhc1, Spg11, Rbp1, Hoxa9, Dtymk, Foxd1, Id1, Taf5, Clec4n, C11ORF84, Tigd2, LOC81691, Cldn1, Pou2f3, Fcgrt, Iqub, Frmpd1,
Ptprh, C12ORF60, Svep1, Trpv4, Mixl1, Fmo4, Heph, Mrpl1, Cep70, Wfdc2, Tgfb1, Acacb, CYP4F22, Nfya, Cldn2, Mr1, Asb2, Adgrf3, Sgk2, Cfap57, Acadsb, Serpinh1, Lmx1b, Sostdc1, Alpk1,
Slc31a1, Ndp, C6ORF165, Il6, Sema3b, Ncr1, Rap2c, Cd48, Axl, Tktl1, Etfrf1, Tspo, Entpd2, Miga1, Fam110c, Pik3cg, Ube2t, Cdh3, Nhej1, Abca4, Pigv, Casq1, Lamb2, Bst1, Gosr1,
ZNF658, Taar5, Tbata, Steap4, Fzd2, Ccr2, Adam2, Hpgd, Ttc12, Parp16, Mob1b, Serpinb13, Tnfsf13, Sod3, Yars2, Msr1, Or9q1, Tbc1d2b, Pbxip1, Sumo3, Unc13c, Sox17, Pole2, Emx2, Pkd2,
Ctnna1, Pomc, Inhbe, Prkd3, Wdr86, Abcg8, Adgrf2, Hsf2, Arhgef19, Fancm, Card9, Aqp5, Wdhd1, Kl, Tmem232, Wls, Prlr, C21ORF62, Otx2, Morc4, Enpp2, Kank2, Prpf4, Pag1, Itih2,
Nat2

Down-regulated or lower (300):
Aatf, Abr, Actr8, Adam15, Adcy2, Adcyap1r1, Add2, Aff4, Agl, Aip, Akap11, Amd1, Anapc5, Ank3, Ap3b2, Hap1, Arhgef10l, Arl10, Arl16, Arl4c, Arnt2, Dok1, Arvcf, Astn1, Atat1,
Atp13a2, Atp8a1, Bbs4, Bclaf1, Begain, Bex1, Bin1, Birc6, Bloc1s2, Bmf, Brd1, Brd9, Btrc, C12ORF45, C16ORF45, C19ORF66, C5ORF42, Cacna1e, Cacna2d2, Cacna2d3, Cacnb2, Cbln2, Cdadc1, Cdh10, Cdh13,
Celf4, Celsr3, Chd5, Chfr, Chst1, Clstn3, Cnnm1, Col18a1, Cpne6, Csmd3, Cspg5, Ctns, Cit, Dhx9, Dnajb5, Dnajc11, Dnajc21, Dohh, Donson, Dpp6, Dus3l, Dusp10, Dusp7, Eef1a2, Eid1,
Eif4a1, Elmod1, Elp3, Eprs1, Erh, Esd, Evl, Fam120c, Fam50a, Fastk, Fbxw11, Fcho1, Fga, Flot2, Fndc3a, Fyb1, G3bp2, Gabrb2, Gap43, Garnl3, Gdf3, Gnao1, Gpc1, Gpr107, Gpr171,
Grb2, Grid1, Grin3a, H2az1, Hdgfl3, Hirip3, Hnrnpab, Hprt1, Ip6k2, Ipo4, Ipo9, Jpt1, Katnal1, Kbtbd4, Kidins220, Kif24, Kifc2, L1cam, L3mbtl1, Lbx1, Lmod3, Lnpep, LOC728392, Lrp11, Lrrc7,
Fez1, Maged1, Man1b1, Map4k4, Map6d1, Marchf6, Matk, Mboat7, Mecp2, Med12l, Mfn2, Morf4l1, Mtmr4, Mtmr7, Mttp, Mycbp2, Myef2, Ncaph2, Nckap1, Ndrg4, Nfrkb, Nlgn1, Nlgn3, Npdc1, Nub1,
Nudcd1, Nxph1, Ogfod1, Olfm2, Oprl1, P4htm, Pabpn1, Pbrm1, Pcnp, Pdpk1, Pdxk, Peg3, Phax, Phf12, Phka1, Pik3c3, Pitx1, Pja2, Plcd3, Pld3, Plp2, Pnma8b, Polr3b, Ppp1cb, Ppp1r1a,
Ppp2r5d, Ppp3ca, Prkar1b, Prkca, Prop1, Prrc2b, Psd, Psma6, Ptdss1, Ptpn23, Ptprs, Rab2a, Rab3gap1, Rap1gap, Rasa1, Rasgef1a, Rasgrf2, Reep2, Rere, Rgs7, Rhov, Rnf14, Snurf, Rph3a, Rpl17,
Rpl26, Rps16, Rps26, Rps6ka4, Sar1b, Sart3, Scg5, Scn2a, Scn2b, Sdf4, Selenow, Sema4f, Set, Sez6l, Sf3a3, Sgsm1, Sh3glb2, Shc3, Sim2, Slc9a6, Slf2, Slitrk1, Slitrk3, Smap2, Smarca1,
Snapin, Snrpn, Snx3, Spag9, Spats2l, Spock2, Spock3, Sppl3, Spred3, Srsf3, Ssr2, Sst, St8sia3, Stard4, Stmn3, Strn4, Sumo1, Sv2a, Sympk, Syn2, Syngr1, Synj2bp, Taf4, Tafa5, Tcea2,
Tmeff2, Tmem126a, Tmem179, Tmem201, Tmem79, Tmod3, Tnpo2, Trim44, Tro, Trp53bp1, Trub2, Tspan7, Ttc1, Ttc14, Ttyh3, Tub, Tubb3, Txndc12, Ubp1, Ubr3, Uchl3, Uhmk1, Umps, Unc13a, Upf3a,
Urm1, Usp14, Usp22, Usp27x, Usp29, Usp9x, Vapa, Vgf, Vstm2b, Wac, Wdr37, Xpnpep1, Ylpm1, Zc3h11a, Zcchc12, Zcchc18, Zdhhc17, Zeb1, Zfp523, Zfr2, Zfyve16, Zmiz2, Zmym2, ZNF780A, ZNF804B
